GO term: regulation of cell maturation
Species: Mus musculus
Database: Gene Ontology annotations
Description: Any process that modulates the frequency, rate or extent of cell maturation.
Identifier: GO:1903429
Parent terms: is a regulation of cell development
Regulates: regulates cell maturation
Child terms with annotated genes: regulation of neuron maturation (18); regulation of erythrocyte enucleation (1); regulation of oocyte maturation (9); regulation of sperm capacitation (5); negative regulation of cell maturation (13); positive regulation of cell maturation (14)
Aspect: biological process
Evidence codes: IMP mutant phenotype

Genes annotated directly (1):
- Kif14 (kinesin family member 14): involved in, IMP PMID:24931760

Further genes annotated to more specific terms (35):
- Aurka (aurora kinase A)
- Obox4 (oocyte specific homeobox 4)
- Tcp11x2 (t-complex 11 family, X-linked 2)
- Rac3 (Rac family small GTPase 3)
- Nppc (natriuretic peptide type C)
- Mtor (mechanistic target of rapamycin kinase)
- Bnc1 (basonuclin zinc finger protein 1)
- Grb14 (growth factor receptor bound protein 14)
- Spinkl (serine protease inhibitor, Kazal type-like)
- Shb (src homology 2 domain-containing transforming protein B)
- Sirt2 (sirtuin 2)
- Npr2 (natriuretic peptide receptor 2)
- Nox1 (NADPH oxidase 1)
- Mir212 (microRNA 212)
- Tbx6 (T-box 6)
- Adam7 (a disintegrin and metallopeptidase domain 7)
- Wee2 (WEE1 homolog 2 (S. pombe))
- Ednrb (endothelin receptor type B)
- Trim58 (tripartite motif-containing 58)
- Lrrk2 (leucine-rich repeat kinase 2)
- Ngf (nerve growth factor)
- Mir133b (microRNA 133b)
- Gsk3b (glycogen synthase kinase 3 beta)
- Rac1 (Rac family small GTPase 1)
- Ret (ret proto-oncogene)
- Map3k13 (mitogen-activated protein kinase kinase kinase 13)
- Bcl2 (B cell leukemia/lymphoma 2)
- Bcl11a (BCL11 transcription factor A)
- Runx1 (runt related transcription factor 1)
- Tmprss12 (transmembrane (C-terminal) protease, serine 12)
- Tcp11 (t-complex protein 11)
- Mir132 (microRNA 132)
- Grip2 (glutamate receptor interacting protein 2)
- Opa1 (OPA1, mitochondrial dynamin like GTPase)
- Clec7a (C-type lectin domain family 7, member a)
